# CMP kinase activity

Organism: Gallus gallus
Source: Gene Ontology annotations
Aspect: molecular function
Evidence codes: IEA electronic annotation

Catalysis of the reaction: ATP + CMP = ADP + CDP.

Genes annotated directly (1):
- CMPK1 (cytidine/uridine monophosphate kinase 1): enables, IEA

Identifier: GO:0036430
Parent terms: is a nucleoside monophosphate kinase activity
